Gamma delta T cell, Undefined
Mus musculus, CellMarker 2.0

Papers: Elevated numbers of SCART1+ gammadelta T cells in skin inflammation and inflammatory bowel disease. Molecular immunology 2010 (PMID 20381152)
Tissue: Undefined
Condition: normal

Marker genes (1):
- Scart1 (scavenger receptor family member expressed on T cells 1): experiment (PMID 20381152)
